glycerol-3-phosphate shuttle
Mus musculus, MouseCyc, ConsensusPathDB

Genes (3):
- Gpd1 (glycerol-3-phosphate dehydrogenase 1 (soluble))
- Gpd1l (glycerol-3-phosphate dehydrogenase 1-like)
- Gpd2 (glycerol phosphate dehydrogenase 2, mitochondrial)
